SRSF7
Homo sapiens, Harmonizome dataset Pathway Commons Protein-Protein Interactions

serine/arginine-rich splicing factor 7. The protein encoded by this gene is a member of the serine/arginine (SR)-rich family of pre-mRNA splicing factors, which constitute part of the spliceosome. Each of these factors contains an RNA recognition motif (RRM) for binding RNA and an RS domain for binding other proteins. The RS domain is rich in serine and arginine residues and facilitates interaction between different SR splicing factors. In addition to being critical for mRNA splicing, the SR proteins have also been shown to be involved in mRNA export from the nucleus and in translation. Two transcript variants encoding different isoforms have been found for this gene. [provided by RefSeq, Sep 2010] (NCBI Entrez Gene Database, 6432)

Link: http://www.ncbi.nlm.nih.gov/gene/6432
Set type: interacting protein
Association: protein-protein associations from low-throughput or high-throughput protein-protein interaction data
Measurement: association by data aggregation

Genes (1814):
PFN1, SYMPK, SYNCRIP, NOLC1, DGCR8, API5, TFG, SERBP1, LUZP2, ATG16L1, FIP1L1, MRPS22, NCOA7, PATL1, DNM1L, POLR3F, NUF2, PGD, CPSF2, GTPBP4, ATP5PD, GSPT1, GAPDH, PAK4, SRSF6,
HSD17B10, HSPB1, DDB1, MRM1, SURF4, DHX38, RPL36A, USP10, RBM7, TOP2A, STRBP, EEF1G, AUH, ACLY, EXOC3, RPLP2, TARS2, CHTOP, HNRNPLL, EHMT1, PGK1, PTBP3, CSE1L, RCC2, RPN2,
SLC25A6, RPS14, LENG9, BMS1, CNOT12, KRT16, RBBP4, PSMA6, SGPL1, HSPA12A, NUP107, SRSF2, MAGOHB, NEDD4, EIF4G1, ATP1A1, GCN1, KIFBP, RPS8, POLR1C, RIOK1, SRRT, RFC5, EMG1, SEPTIN7,
HNRNPA3, MLH1, ZC3H13, PLS3, EIF3M, RSL1D1, ATP5F1C, IGHM, EZH2, FLNB, PUM2, MTAP, LSM14A, KRT5, EIF2B4, DLST, SENP3, SNW1, PARVB, MTHFD1L, CRKL, DDX46, SAMHD1, KRT33B, AHCY,
NOA1, PFKM, RPL27, STK24, ORC3, PARP1, PTBP1, DNAJB11, SRSF9, BRD7, DPY30, POLR3A, SUGT1, EXOSC1, CCT7, MSH6, MORF4L1, PTRH2, TSR2, AZGP1, SEC23A, VPS51, UHRF1, TRMT6, PPIA,
TRMT2A, AP3B1, RPS20, SNRNP40, INTS8, MYL6, GPI, GTF3C1, DDX27, HMGB3, GABARAP, LARP1B, MRTO4, VARS2, ARSB, NUDT21, H2AC1, FANCD2, NOP2, RPL27A, GEMIN5, PDIA6, EIF5A2, NCAPD3, CELF1,
NCAPH, S100A11, CAMK2G, ECH1, RAB33B, SETX, ZNF326, PRPH, HNF4A, CPSF3, BRD8, PRDX4, WIZ, HSPA5, BUD31, GMPS, NELFE, ARRB1, H1-2, RPS29, PARVA, LRRC40, VSIG8, PDHB, CNOT10,
EFTUD2, FGFBP1, TRIP13, PSMD13, MPP2, HNRNPU, RPL3, HNRNPH2, CWF19L1, GFAP, MAT2A, NOB1, RPA3, MELK, PRPF38B, IFIT1B, HSPA8, PCNT, ALYREF, BABAM1, YLPM1, LRRC59, NUP37, KIF2A, KBTBD6,
HSP90AA1, CHD3, RPL28, G3BP2, TUFM, SLC1A3, SIN3A, RRP1, SNRNP27, EIF4A2, SF3A2, ZC3HAV1, WDR11, LDLRAP1, IRS4, GTF2B, SDHB, SMU1, UNC45A, MRPS23, HKDC1, RPL19, RRS1, YTHDC1, ZNF638,
ZNF787, SF3A1, PSMB1, RPL11, SHMT2, VDAC2, HSPH1, CLTC, YWHAB, PWP1, ACTBL2, SNRNP25, GATAD2A, SERPINB3, FASN, SCAF11, NUDC, COA6, DECR2, SNX2, PGAM5, TOX4, TENM3, TNPO1, RNF130,
SND1, MACF1, EZR, DROSHA, HSPD1, TRIM28, DKC1, CSNK2B, CYP4Z2P, NCOA5, STBD1, DCTN2, DPF2, PELO, LUC7L3, ANAPC7, USP9X, POLR2C, MIDEAS, HEXIM2, NCOR2, NFIC, POLR3D, KARS1, BCL2L2-PABPN1,
RPS16, CLASRP, PACS1, RPL13A, HSPA6, ZNF512B, SLC25A13, PCBP2, ADD1, C18orf32, RPL7, SSB, CDK3, GNB3, U2AF1, PHB2, CHEK1, RPAP2, DOCK8, MAP2K3, PPP2CA, PPP3CB, ATP5MG, MTDH, PIP4K2A,
STK3, FYTTD1, PBXIP1, POLG, CEP250, TOP2B, PRKDC, MYC, CDK2, ACTR2, SRP14, PRCC, HAUS7, WAPL, PRKCI, SRP72, CAND1, LGALS3BP, CDK12, MAP1B, CCAR1, HADHB, MTREX, KLHL12, EEF1E1,
KCNH2, SERPINB2, CBS, ATAD3A, KRT82, UBL4A, GOLGA2, POLD3, RASAL3, CCT5, ALKBH7, NAT10, NFIA, CUL5, GNB1, COPG2, HNRNPA2B1, EXOC2, DGAT2L7P, EXOSC6, ERAL1, TSLIG3A, KHDRBS1, EIF4G3, SMURF2,
GPC4, HSPE1, HNRNPDL, MSH2, PKM, KRT24, KEAP1, CAT, YWHAZ, RPS10, H3-3A, DAP3, NOP56, RUVBL1, POM121, KRT3, KDM1A, MYH9, HACD3, TMEM109, CNOT3, COXFA4, DRG1, RBM4, RANGAP1,
ACOT9, PPP2R1A, IRGQ, TOP1, SOX15, HNRNPUL2, RPL26, RNF32-DT, SEC24B, NUSAP1, H1-0, RPA2, STRAP, SMCHD1, PARP2, DTYMK, APOBEC3B, OXSR1, PPA1, RBM12B, HTATSF1, DNAJA2, CAVIN3, H3C2, PCBD1,
DUT, THUMPD1, PSMC1, PTBP2, EXOSC5, DHX8, RANBP6, NFKB2, COPS3, DOCK7, PTCD3, SRSF4, ALMS1, KRT6C, TAF5L, ANXA11, DBR1, PURA, U2SURP, ATG7, DNAJB1, RPS11, RPS4Y2, RAB11FIP5, SRSF12,
TUBGCP4, ERH, SMARCB1, PRKAR2A, ANXA1, SRSF10, DNAJC13, HERC2, RBM4B, FLNA, WRNIP1, NOP53, H1-4, MRPS2, CPNE3, ANAPC1, ELAVL1, MTHFD1, MPHOSPH10, LANCL1, RPL23, EIF4G2, RPS15A, POLDIP3, DENND3,
MOV10, MAGEE2, NOM1, INTS6, EIF3I, UBTF, POP1, ABCF1, RAMAC, TRIM21, KYAT3, PYM1, RBM15B, SRSF5, KNL1, MPO, CLASP1, USP24, CDK19, YWHAQ, GEMIN6, INTS12, MMP2, YEATS4, CDK9,
IMP3, SON, UPF1, IGHG2, IGF2BP2, S100A16, SRPK1, HNRNPR, KRT14, NIPSNAP2, AIFM1, WDFY3, UBA52, CUL2, THAP1, RBM42, RBM15, NUP205, FXR1, NSUN2, S100A8, NOP9, ASPH, TUBA3E, ANLN,
GRSF1, SMARCD1, SRP68, SSR4, RASSF1, ECT2, SRRM2, MAP1LC3A, GLO1, ATP9A, YTHDF1, HELLS, HSPA4L, PFN2, PPP2R1B, RCBTB1, SPATS2L, PUF60, MAP2K4, GULP1, PRPF3, RPS7, PICALM, RAPGEF2, EIF2D,
CDC27, BCLAF1, ATP5F1B, CDK1, YTHDC2, RPL10A, NUCLEOLIN, CMAS, CHLSN, ACIN1, EHHADH, POLR3E, GTPBP10, RARS1, TGM1, FARSB, SHMT1, HP1BP3, TP53, HSPA7, NUP133, PWP2, IQGAP2, ZC3HC1, DOK1,
H2AX, PHF3, EPPK1, ELF2, SRSF3, CCDC59, MRPS16, MAP4K4, NUP88, TSLIG2, TMOD3, STAT3, SRPK3, SUPT16H, RFC4, ACOX1, NARS2, MAP1S, UFL1, SDHA, PRPF6, EIF2AK2, WDR77, TPX2, STK4,
MCCC2, POLR2E, DDX20, DDX39B, ROCK2, KANSL1, SEPTIN9, YY1, XRCC1, LSM14B, DIDO1, KRT71, LSM1, LBR, RPL38, CHERP, PLK1, KIF11, CSTB, SNRNP200, UNC80, BARD1, ANXA7, TSLIG3B, LSM4,
RFC1, RPL21, RBM3, HDGF, ACADM, RPL23A, HNF1A, TFRC, MAP2K2, RPL10L, NEK9, RASSF5, SFI1, RPS23, HSD17B8, TCOF1, ATM, PDCD7, TRMT112, TAF12, CANX, ADNP, SF3A3, PAXIP1, SRRM1,
SMARCAL1, NOP16, NCOR1, PDCD6, NUP153, TRA2A, VPS33A, KRT80, RAB1A, LLGL1, SQSTM1, SNRPD3, APBB1IP, ALB, MTFMT, THOC6, SF3B2, SEC31B, ABT1, HMGB2, SF1, H2AC4, GABARAPL1, TUBB, NSMAF,
NUP210, ACTC1, MRE11, CPSF6, S100A9, NUP54, USO1, GLYR1, PEG3, EIF3K, POLR2H, EMD, SPTAN1, PSMB2, FKBP5, PPP1CA, CLIC1, HIC2, RPL10, TUBGCP2, ARID1A, DNM2, DDX24, LTV1, INTS14,
PCBP1, WDR45B, MED4, UTP14A, HDLBP, AP2M1, PHGDH, PRPF31, TOE1, RPLP1, SNRPD2, NPM1, NUP155, RFC2, SCRIB, SPTBN1, DNAJA1, GABARAPL2, TFPI, CCT6A, RPL5, FAM120A, HNRNPK, CPSF4, CTTN,
CCDC9, MOGS, URI1, KHSRP, SMARCC1, SMARCA4, KRT4, TMED10, PRDX1, DIS3, BRD2, PDLIM7, NRG1, QPCT, YWHAE, TIAL1, CORO1C, KRT85, NOP58, DDX3X, MAZ, FN1, PHF5A, COPB1, PIK3R4,
AAMP, VPS13D, FNIP1, RPL22, SFPQ, DHX36, STIP1, IGF2BP3, HNRNPA0, RPL24, MTA2, SNAPC4, SRPX, CDK11A, ACTN1, INTS3, HEXIM1, MTA3, GNA14, SMARCA2, LYAR, VPS33B, DDX17, NAP1L1, SUPV3L1,
OLA1, ITPK1, DNAJC7, EIF2S2, GNB4, BTAF1, ZC3H11A, FARP1, UTP3, THEM6, GOLGB1, SRPK2, COPB2, BANF1, LGMN, NF1, SF3B1, PAN2, CSNK2A1, NKRF, TRIM41, LONP1, PBRM1, TMEM160, NIPBL,
CCNT1, UMPS, PSMD11, TGM3, HAT1, SNRPC, NCCRP1, PRRC2C, MYL6B, DAZAP1, SNUPN, EXOSC9, RIF1, SMC3, TANC2, SYNE1, HNRNPL, RPS2, RPL26L1, RFC3, RING1, KCNAB2, ZC3H15, TNPO3, H1-1,
EIF2S1, METTL16, RPS18, RAB3GAP2, CHD1L, VASP, GNL3, DCTN1, NOC3L, DHX57, ATG3, HPRT1, BUB1B, MYH14, TPR, KMT2D, DDX56, EXOSC10, AGO2, TSN, LRPPRC, LARP1, TNFAIP2, KRT31, XRCC6,
CDC16, SNRPB2, ANKFY1, BRI3BP, PATZ1, RBM28, RALY, GGH, HNRNPH3, SLC25A3, LRRC15, IK, PCF11, POF1B, SLK, RPL31, EXOSC3, BCL7C, POGZ, MAP7, LYZ, TSG101, WDR62, RFX1, IPO9,
CPSF7, SNRPA1, NELFA, FAR1, ATP5PO, GTF3C4, TRA2B, TMPO, RDX, DCD, CLPB, KRT6A, GEMIN4, METTL1, RBM17, HADHA, ARHGEF2, BUB1, HSPA1L, NUP50, METTL13, EIF5A, KCTD12, AGBL1, FAF1,
UBAP2L, KIF4A, GYS1, HSD17B4, PARP4, DLAT, PUM1, H2BC7, CHD7, DIS3L2, ALDOC, SRP54, MRPS28, PEG10, DDX3Y, GYG1, FTSJ3, TRMT61A, ATP1A2, NEK1, JUP, PLEC, PABPC4, ACAT1, NUP98,
IQCB1, LAD1, CLTCL1, HBS1L, CCT4, SHC1, EXOSC4, PYGL, DNAH2, RPL18, IFIT2, PRMT1, UBB, DUSP11, RPL35, HNRNPUL1, DUS3L, FUS, KRT6B, MAP1A, RTCB, SDAD1, KIF2C, RPS4Y1, UPF2,
MAD1L1, MVP, SRSF11, BLM, RAD21, KPNB1, ACTL6A, OAT, SCAF4, KRT27, RPL37A, AMPD1, PNKP, LIG3, PUS7, HSP90B1, SNRPA, AFG2B, MAX, GTF3C2, EEF1A2, AGO1, ZNF207, TBL1XR1, SNRPF,
SF3B3, GART, NEDD8, LIN28B, SEC24A, RPL14, PRKCZ, ORC2, RPS17, FUBP3, EP400, KRT77, PNN, BPIFC, RNPS1, TEX10, UBC, PDCD6IP, DEPDC7, USP7, FYCO1, UCHL5, DDOST, RPL13, WDR18,
PELP1, ERCC1, PNPLA6, EIF5B, RPS12, METTL17, EIF4B, SEC24C, GPKOW, RPS9, XPA, CIRBP, DYNC1LI1, MRPL22, APEX1, PSMC3, STT3B, EBNA1BP2, NPLOC4, ACTR3, POFUT2, PRPF8, EIF4A1, LSM7, PRPF4,
BZW2, TAF9, RPS19, IPO7, RBM19, SMARCC2, DDX54, ZBTB1, NIPSNAP1, THRAP3, USP39, SUZ12, AAK1, XPO5, MRPS35, LIN7A, ANXA4, CDC40, TRIM56, MGMT, HLA-B, DDX42, BCKDHA, EXOC1, RPL6,
EIF6, MAP1LC3B, EIF3B, KRT78, SCAF1, C1orf35, ACTA2, ATR, NR2C2, ARF5, H4C6, CAPG, GTF3C3, DNAAF4, AIMP1, SNRPB, APOBEC3C, EEFSEC, MGME1, ADD3, HNRNPA1, IGKV1-5, RPS3A, MYO6, SH3KBP1,
IQGAP1, IFI16, CALR, TTBK2, YBX3, AKAP8, SRPRA, NUP42, ZBTB7C, DHRS2, PPP1R10, POP5, RNF17, TECR, HSDL2, TMC1, COPG1, UBE2S, GTF2E1, SNRPG, COBLL1, TUBA3C, ALDH9A1, YAE1, LRRC1,
CCNL2, CKAP4, TUBA4A, DOCK5, CUL3, FLG2, COPS6, KRT75, RPS25, RPL36, AGL, FLNC, DNAJC9, SNRPD1, TUBB3, MRPL16, RRP1B, NCAPG, POLD1, ZC3H4, CGGBP1, MRPS7, RPS21, ATG4A, PDIA3,
ESF1, SMC1A, SF3B5, SAFB2, NACA, PSMD2, SMN2, EPDR1, TUBA1C, SMC4, TUBG1, AFG2A, H2AZ2, HMGB1, KIF21A, PES1, FERMT1, NME2, RBBP5, RAE1, SLC16A1, RNASEH1, ME2, HIRA, MRPL11,
XPO6, TM9SF2, THOC2, UBE2L3, RPS6, TF, ZFR, RPL30, GARS1, CDC5L, CUL4B, DHX30, PCMT1, DBN1, TRUB1, EDC4, TBC1D15, TAF1, EXOC7, BZW1, RPL7A, HNRNPH1, PSMD3, RPL4, CTSA,
GSDME, ALDH1B1, EPS8L2, TJP2, PEF1, CKB, NUP85, SUB1, EPRS1, PCNA, DDX6, PNO1, MCM3, UBN1, DARS1, WDR36, ATIC, AGO3, H2BC21, MRPL48, HSPA1B, DDB2, TBL2, PHB1, XRN2,
RBM27, MARCKSL1, MYO1B, DDX55, RPL8, CLINT1, PRKAA1, ASF1A, MRPS9, POLR3B, CAMSAP3, GNB2, CAD, GUF1, RAD18, EXOC4, STAU1, DIAPH1, NAA38, CWC22, IFIT3, RCOR1, RPL34, C1QBP, CUL1,
XAB2, MAP4, BYSL, TXN, TUBB2A, ERI1, RPAP3, LSM3, CHD4, RFX5, ILF2, EIF3C, H2BC13, SLTM, POLR2I, CALML5, RPS6KA4, NUP62, FLCN, KIFC1, GNL2, HNRNPF, POP4, NSUN4, ATP5F1D,
CTNND1, BRD4, GPATCH8, RCC1, RXRB, WDR48, RPL18A, RNMT, RAB15, GM2A, IARS1, DDX1, F8, DOCK2, PSMD12, EIF3G, SCAF8, SRP9, LUC7L2, DLD, CSK, SEPTIN2, MARK3, DDX19A, PRH2,
RPL37, SEC23B, CCT8, ZFP91, EIF3D, HNRNPA1L2, RAD50, MRPS11, GTPBP1, H3-4, NUDT16, SRSF8, DIMT1, CKAP5, VASN, BRIX1, LSM6, PRPF39, TUBA1B, EIF3A, RPS5, BUD23, LETM2, GPC6, LUC7L,
TJP1, KRT9, NIP7, POLRMT, VRK1, DDX39A, CRNKL1, HNRNPC, PDXK, RPL36AL, LARP4, IPO5, GSTP1, CNOT1, POLR1G, HSCB, POLE, GMPPA, CDK4, DIAPH3, HSPA4, AP1B1, RPS28, DYNC1H1, GLA,
RACGAP1, PSIP1, HNRNPCL1, ASCC3, DMAP1, EML4, CHTF18, STAG2, CHD8, DHX9, MBD3, NCAPD2, SEC61B, SMARCE1, HNRNPAB, BID, RPSA, SRP19, LGALS7B, GATAD2B, RBMX, NME1, KCNAB1, ARCN1, ARHGEF1,
PRKACA, RPF2, PLRG1, GSN, MARCKS, PEBP1, NUP160, COLGALT1, FUBP1, RBM34, ESR1, MCM5, POLR2B, RAB7A, DYNC1LI2, ARG1, TCP1, MYO1C, MED16, DSP, MARS1, EIF4E, NR2F2, ARAP1, RPS3,
TRAP1, HSP90AA2P, EWSR1, PPIE, FTO, CARM1, GTF3C5, QKI, PFKP, RUVBL2, LAS1L, RO60, DSC2, C19orf53, ARFGEF2, PPFIA1, TRRAP, TRMT1L, MAP2K7, NMT1, CTSD, SERPINH1, TRIP12, TMEM214, VIM,
LDHA, SMC2, PAIP2, RPP38, EXOSC7, SAP18, SART1, TRIM45, POLG2, CPT1A, NBN, VPS36, CPAP, PSME3, DDX5, SRPRB, U2AF2, EIF3E, SSUH2, KRT10, CSTF3, DDX21, MYCBP2, MIF, RPS6KB2,
ATRX, GMDS, NUP35, TSLIG3C, PRPF40A, MLKL, AHSA1, NUMA1, ATP5PB, PSPC1, RPS15, TIA1, EHD4, PAICS, CHCHD1, SERPINB13, NUP93, RAB39A, RACK1, MDN1, ZCCHC8, RANBP2, EEF2, CNBP, TLN1,
HNRNPM, NELFB, MDH2, TRIM25, SMARCA5, LSM12, CDC42, PGAM2, PRP4K, MICU1, HUWE1, DDX23, PPP1CC, TUBB4B, TFAM, RRP12, ARFIP1, NCBP1, MRPS34, ETF1, HYOU1, NSUN5, C8orf33, ACACA, AAAS,
HNRNPD, IMPDH2, TAOK1, SF3B4, NONO, RPUSD2, CCT3, A1CF, CDK2AP1, HDAC2, ATP6V1G2, EIF3F, RBM14, LRRC47, TARDBP, RPL15, WDR33, PYCR3, DOCK1, DDX18, CSTA, ENO1, TPI1, EPB41L3, SPEN,
CSNK2A2, PCBP3, DDRGK1, SNX12, POLR1A, NUP188, CUL9, EED, TIMM50, ZNF510, NOC4L, MORF4L2, BUB3, RPS24, SNRPE, MAPKAPK2, ENAH, STAB1, POLR3C, EEF1D, DSG1, MRPL9, SSR1, EIF3H, MYBBP1A,
NFATC2IP, PIP, ZC3HAV1L, PPM1D, MTPN, SSBP1, ASF1B, SLIRP, INTS13, LSM2, CSDE1, TSR1, ZCCHC3, HIP1R, FASTKD2, ANKRD30B, IGF2BP1, RBM8A, TTN, COPA, ACTB, TEFM, HLTF, EPB41L5, MRPS31,
GRB2, CDC23, RPLP0, PSTPIP2, MRPS14, POLD2, DECR1, SNU13, PRDX2, SAFB, CIZ1, COPS5, TAF15, CAPRIN1, WDR5, LMO7, ALDH2, SRSF1, NACC1, DNAH1, NDC80, CTNNA1, HARS1, RCN2, HSP90AB2P,
ILF3, FMR1, RBM45, CARD10, ANK2, RPS4X, FHOD1, ANXA2, MAGOH, SMARCAD1, PSMC4, CSTF1, RBBP6, F7, KRT1, TUBB1, RPL29, RPS27, PUS1, NAP1L4, PLOD1, DDX19B, GPS2, EIF4H, PRPF19,
PKP1, EXOC5, H1-10, FBL, NUP214, NFKB1, DOK7, NUDT16L1, SET, SHROOM3, DHX16, SUPT5H, ATP5F1A, ZRANB2, XRCC5, TUBGCP3, PSMC2, CENPV, MSH3, SSRP1, NXF1, P4HB, NIBAN2, KRT76, DDX50,
MRPS18B, PPP2R2B, EPB41L2, FOXK2, PKP3, GTF2E2, QARS, DDX47, TWF1, HS2ST1, KRT17, ARGLU1, ZC2HC1A, GNAS, CCDC124, RPS26, AQR, CNN3, TRIM55, RPL32, KRT13, SFN, LMNA, TLN2, DDX41,
POLB, RAVER1, LRWD1, FAM91A1, MATR3, RTRAF, MED12L, HSP90AB1, SLC25A5, RPL7L1, RPN1, TNRC6B, PABPC1, KTI12, UBA5, TFB2M, RECQL, CDSN, SERPINB4, NOP14, CYP2C8, DSG4, MAGED2, CAVIN1, FANCI,
EEF1B2, CDKN2AIP, RPL17, UBE2M, NUP43, WBP2, GUCY2F, RPL12, CTPS1, RBM10, CASC3, NSF, MED12, STAG1, ABCF3, VTN, PSMC6, FAU, MAP7D1, CELF2, SHOC2, DEK, MRPL12, RPL35A, PRDX3,
ERCC6L, CPSF1, PDF, CDC20, NUP58, CWC15, RBMXL2, SCYL2, RPP30, XPNPEP3, BEND5, DHX15, RBM12, MYO15B, THOC1, MPG, INTS10, RTCA, PRRC2A, KRT2, AKAP1, H2BC12, NELFCD, PRMT5, RBM22,
TAGLN2, CBR3, UBE2Q1, NARS1, MARK2, EIF3L, POLR2A, PABPN1, IQSEC1, FOXK1, RBM39, LACTB, ILK, CAPZA1, MKI67, CCNB1, GTF2I, CCDC86, SEC61A1, PRKAG1, PAK1, CFL1, EEF1A1, AURKA, BCAS2,
ATG4B, PECR, CDK6, GRB7, PRDX6, NBR1, NR2F6, YTHDF2, CLP1, LARS1, THYN1, HSPA9, ARF1, TTK, KPNA2, PLOD3, CCT2, PSMC5, SNRNP70, ESRP2, BAG4, ZC3H14, MRPS12, PPIG, LARP4B,
RBM26, FLG, INTS15, RPA1, ANAPC2, KPNA1, ATXN2L, ALDH3A2, SUMO1, S100A7, TUT4, NUDT1, TBC1D2B, UBE2N, ETV6, KRT35, EIF2S3, USP48, RNF2, RBBP7, CSTF2, RPTN, PSMB5, AP2A1, H1-5,
GAR1, KLF16, EHD1, YBX1, AURKB, CNP, ENO2, SEH1L, CAPZB, MRPS27, CDC73, HARS2, BAZ1A, ACTR1A, NIF3L1, KIF27, GRWD1, AMOTL1, INTS1, HDAC1, CLK3, DNAJC10, FEN1, G3BP1, EIF4A3,
EXOSC2, LIMS1, PKN2, AIMP2, ARF4, ELP1, SLC3A2, THBS1, H2AC7, DCXR, AHNAK, PSMD1, RPS13, SREK1
